GO term: guanine transmembrane transporter activity
Species: Bos taurus
Database: Gene Ontology annotations
Description: Enables the transfer of guanine, 2-amino-6-hydroxypurine, from one side of a membrane to the other.
Identifier: GO:0015208
Parent terms: is a purine nucleobase transmembrane transporter activity
Aspect: molecular function
Evidence codes: IEA electronic annotation; ISS sequence or structural similarity

Genes annotated directly (4):
- SLC29A1 (solute carrier family 29 member 1): enables, IEA
- SLC29A2 (solute carrier family 29 member 2): enables, IEA
- SLC29A3 (solute carrier family 29 member 3): enables, IEA; ISS
- SLC43A3 (solute carrier family 43 member 3): enables, IEA; ISS
